Organism: Homo sapiens
Source: Enrichr library Rummagene transcription factors
Set type: gene sets mined from supplementary tables of open-access papers
Resource: https://rummagene.com/

Genes (909):
A2M ABCB4 ABCB6 ABCG1 ABI2 ACKR2 ACKR3 ACOX1 ADAM17 ADAM8 ADAM9 ADAMTS12 ADCYAP1 ADIPOQ ADM2 ADORA2B ADORA3 AGER AGPAT2 AGT AGTR1 AGTR2 AHR AIP AIRE
AKAP12 AKT1 ALCAM ALDH3A2 ALOX15 ALX4 ANG ANTXR1 ANXA13 APBA2 APC APOA1 APOE APP ARCN1 ARF6 ARHGAP21 ARNT ASXL1 ASXL2 ATG16L1 ATP2A2 ATP6V0A2 ATRX BACE2
BACH2 BAG1 BCL11B BCL2A1 BCL2L1 BCL2L11 BCL3 BCL6 BMAL2 BMP2 BMP6 BMP7 BRAF BRD4 BRINP1 BSCL2 BSG BTK C3 C5 CACNG8 CALHM1 CALR CAMP CARD11
CARD9 CASP1 CASP4 CASP5 CASP8 CAT CAV1 CAV2 CBFB CBX5 CBX7 CCL11 CCL13 CCL2 CCL7 CCL8 CCN1 CCN5 CCR2 CCR4 CCR5 CCR6 CD14 CD177 CD180
CD19 CD200 CD36 CD38 CD4 CD40 CD40LG CD44 CD5 CD59 CD69 CD70 CD79A CD81 CD83 CD84 CD9 CDC73 CDKN2A CDKN2B CEBPA CEBPB CEBPD CEBPE CELSR3
CFTR CGAS CHD4 CHL1 CHRM3 CHRNA1 CHUK CIITA CISH CLEC2D CLOCK CLPP CLPX CLU CMTM8 CNOT7 CNTFR COL18A1 COL3A1 COL5A1 CORT CP CR2 CRB2 CREB1
CREBBP CRH CRKL CRP CSF1 CSF1R CSF2 CSF3 CSF3R CSGALNACT1 CSNK2A1 CSNK2A2 CSNK2A3 CST5 CTCF CTLA4 CTNNB1 CTSE CTSG CTSZ CUX1 CX3CR1 CXCL1 CXCL10 CXCL12
CXCL16 CXCL2 CXCL3 CXCR1 CXCR2 CXCR3 CXCR4 CYB5R4 CYLD CYP27B1 CYP2E1 DACT1 DCN DCTN4 DEPTOR DGAT1 DGAT2 DICER1 DKK3 DMRT3 DNASE2 DNMT3A DOCK8 DPP4 DUSP1
DYSF E2F3 EBI3 ECE1 ECE2 EDN1 EFNB1 EGF EGFR EGLN1 EGR1 EGR2 EGR3 ELF2 ELF3 ELF5 ELMO1 EMP2 ENTPD7 EPAS1 EPHA2 EPHB6 ERBB2 ERBB3 ERBB4
ERF ERFE ERG ESR2 ETS1 ETS2 EXOC8 EZH2 F11R F2 F2R F2RL1 F3 F8 FABP4 FABP5 FABP5P3 FAS FBXL2 FBXL20 FBXO42 FBXW7 FCER2 FCGR2A FCGR2B
FCGR2C FFAR3 FGF1 FGF19 FGF2 FGFR2 FLI1 FLT3LG FOS FOSL1 FOXA2 FOXC2 FOXO1 FOXO3 FOXO4 FOXQ1 FUT8 FZD8 FZD9 GAB1 GAB2 GAB4 GABPB1 GALNT3 GALNT6
GATA1 GATA2 GATA3 GATA4 GATA6 GJA1 GLI1 GLI2 GNA15 GNB1 GNB2 GPAT3 GPER1 GPR42 GPR87 GPX1 GRK5 GRN GSAP GSN HAND1 HBEGF HDAC6 HDLBP HGF
HGS HIF1A HJV HMGA1 HMGA2 HMGB1 HMOX1 HNRNPA2B1 HOOK3 HOXA1 HOXA10 HOXC8 HRG HRH3 HSP90AA1 HSP90AA4P HSPA5 HSPD1 HTR4 HTT IARS1 ICAM1 ICOS ID1 ID2
ID3 IDH1 IDO1 IFIH1 IFIT1 IFIT1B IFNA1 IFNA10 IFNA13 IFNA14 IFNA16 IFNA17 IFNA2 IFNA21 IFNA4 IFNA5 IFNA6 IFNA7 IFNA8 IFNAR1 IFNB1 IFNE IFNG IFNGR1 IFNL1
IFNL2 IFNL3 IFNLR1 IGF1 IGF1R IGFBP2 IGFBP3 IKBKB IKBKE IKBKG IKZF1 IL10 IL10RA IL11 IL12A IL12B IL12RB2 IL13 IL15 IL15RA IL17A IL17C IL17RA IL18 IL1A
IL1B IL1R1 IL1RN IL2 IL21 IL22 IL23A IL23R IL25 IL27 IL27RA IL33 IL33R IL36A IL36B IL4 IL5 IL5RA IL6 IL6R IL7 IL7R INPP5D INSIG1 INSR
IQSEC1 IRAK1 IRAK3 IRAK4 IRF1 IRF2 IRF3 IRF4 IRF5 IRF6 IRF7 IRF8 IRF9 IRS1 ITGA6 ITGAL ITGB2 ITK ITM2C JAG2 JAGN1 JAK1 JAK3 JUN JUNB
JUND KCNE3 KCNK9 KDM6B KEAP1 KITLG KLC1 KLF13 KLF2 KLF4 KLK1 KLK5 KMT2A KRT1 KRT17 LASP1 LBP LCN2 LDLR LECT2 LEF1 LEP LEPR LGALS1 LGALS3
LGALS3BP LGALS8 LGALS9 LGALS9B LGALS9C LGR4 LIF LIPE LIPG LITAF LMNB1 LOXL2 LOXL3 LPL LTB4R LTBR LTF LY86 LY9 LYN MAFB MALT1 MAML1 MAOA MAP2K1
MAP2K7 MAP3K14 MAP3K7 MAP3K8 MAPK1 MAPK14 MAPK7 MAPK8 MAPK9 MAPKAPK2 MARK2 MAVS MBD1 MBD2 MCAM MCOLN2 MED1 MED14 MEDAG MEN1 MEOX2 MET METAP2 MGAT3 MIA
MIF MKI67 MMP12 MMP14 MMP9 MNDA MOG MRC1 MRTFA MRTFB MSC MSR1 MST1 MST1L MTF1 MTOR MUC1 MYB MYBL2 MYD88 N4BP2L2 NAPA NBEAL2 NCF1 NCF1B
NCF1C NCKAP1 NCOA2 NCOR1 NCOR2 NCSTN NDRG1 NECAB3 NECTIN3 NEDD9 NEK7 NFATC2 NFATC3 NFE2L2 NFIL3 NFKB1 NFKB2 NFKBIA NFKBIB NFKBID NFKBIZ NGB NGF NKX2-1 NKX2-3
NLRC4 NLRP3 NLRP9 NOD1 NOD2 NODAL NONO NOS2 NOSTRIN NOTCH1 NOTCH2 NOTCH3 NOTCH4 NPAS2 NPC1 NPC2 NPLOC4 NPM1 NQO1 NR1H2 NR1H3 NR1H4 NR1I2 NR1I3 NR3C1
NR3C2 NR4A2 NRAS NRG1 NTHL1 OGA OLR1 OSCAR OSM OSMR P2RY1 PAF1 PAK1 PAK3 PARP1 PARP9 PAWR PCBP2 PDCD1 PDCD6IP PDE4B PDK2 PDK4 PDLIM2 PDZK1
PDZK1P1 PF4 PF4V1 PFN2 PHB2 PHF5A PHLDA2 PHLPP1 PIBF1 PICALM PIGR PKP2 PLAU PLG PLK2 PLK4 PLOD1 POU2AF1 POU5F1 POU5F1B PPARA PPARD PPARG PPP2CA PPP3CA
PPP3R1 PPT1 PRCP PRDM1 PRDM8 PRF1 PRKAA1 PRKAA2 PRKAG3 PRKCA PRKCD PRKCE PRKD1 PRKG1 PRL PRLR PRMT1 PRNP PROC PROCR PRPF4 PRSS1 PRSS2 PRSS3 PRSS3P2
PRSS8 PTEN PTF1A PTGER2 PTGER4 PTGR2 PTGS2 PTK2B PTPN11 PTPN22 PTPRC PTPRE PTPRJ PYHIN1 QPCT RAF1 RANBP2 RAP1B RAP1BL RASSF1 RB1 RBBP9 RBP2 RBPJL RC3H1
REL RELA RETN RETNLB RGCC RGMB RGN RGS10 RHO RIGI RIPK2 RIPK3 RIT1 RNASE1 RNASE2 RNASE3 RNASEH2B RNF17 RNF216 RORA RORC RPL19 RPSA RPSA2 RPTOR
RRAD RRAS2 RUNX1 RUNX1T1 RUNX2 RUNX3 RXRA RXRB S100A4 S100A7 S100A7A S100A7P3 S100A8 S100A9 SAA1 SAA2 SAMSN1 SASH1 SATB1 SCGB3A2 SECISBP2 SELPLG SEPHS1 SERPINA1 SERPINB2
SERPINE2 SFTPA1 SFTPA2 SFTPD SGPL1 SH3KBP1 SHC3 SIGIRR SIRT1 SLC11A1 SLC11A2 SLC13A1 SLC39A6 SLC39A8 SLC9A3 SMAD2 SMAD3 SMARCA2 SMARCA4 SMARCB1 SMPD3 SNAI2 SNAI3 SNAPIN SOCS1
SOD1 SORCS1 SOS1 SOS2 SOX18 SOX4 SP1 SP3 SPHK1 SPHK2 SPI1 SPIB SPP1 SQSTM1 SRC SREBF1 SRF SSTR2 STAT1 STAT2 STAT3 STAT4 STAT5A STAT5B STAT6
STING1 STK11 STK24 STMN2 SUMO3 SYK SYNJ1 SYT11 SYVN1 TAB1 TADA2B TANK TBK1 TBL1X TBL1XR1 TBL1Y TBX21 TBX3 TCF12 TCF3 TCF4 TCIM TCL1A TEAD4 TET2
TFAP2A TFEB TFEC TFR2 TFRC TG TGFB1 TGFB2 TGFB3 TGFBR1 TGFBR2 TGM2 THBD THRA THY1 TICAM1 TIRAP TLN1 TLR2 TLR3 TLR4 TLR5 TLR7 TLR9 TNF
TNFAIP3 TNFRSF13B TNFRSF13C TNFRSF17 TNFRSF1A TNFRSF1B TNFRSF4 TNFRSF8 TNFRSF9 TNFSF10 TNFSF11 TNFSF12 TNFSF12-TNFSF13 TNFSF13B TNFSF14 TNIP1 TNK1 TNNI3 TONSL TP73 TPD52 TRA TRAC TRAF2 TRAF3
TRAF3IP2 TRAF6 TREM1 TREM2 TREX1 TRIM24 TRPV4 TSC2 TSC22D3 TSLP TSPO TSSK3 TWIST1 TXN TYROBP UCN UFD1 UNC5B USP18 USP20 USP4 USP41P USP50 UTS2R UXT
VAV3 VCAN VCP VDR VEGFA VEGFD VHL VIP VIPR1 VPS36 VSIR WASF3 WBP2 WDR1 WIPF1 WLS WNT3A WNT5A WNT5B WT1 WWOX WWTR1 XCL1 XCL2 XRCC6
ZBTB16 ZBTB7B ZDHHC21 ZEB1 ZEB2 ZFP36 ZMPSTE24 ZNF106 ZSCAN10

Set: PMC7481169-277 2020 4194 MOESM9 ESM.xlsx-RUNX1 R174L-RUNX1 R174L Mutant RUNX1
Study: PMC7481169
